Organism: Homo sapiens
Source: Enrichr library PFOCR Pathways 2023
Set type: genes read from a pathway figure of a published paper
Resource: https://pfocr.wikipathways.org/

Genes (10):
- APC (APC regulator of Wnt signaling pathway)
- DKK1 (dickkopf Wnt signaling pathway inhibitor 1)
- DKK3 (dickkopf Wnt signaling pathway inhibitor 3)
- JAG2 (jagged canonical Notch ligand 2)
- LRP5 (LDL receptor related protein 5)
- LRP6 (LDL receptor related protein 6)
- PGP (phosphoglycolate phosphatase)
- SHH (sonic hedgehog signaling molecule)
- SMO (smoothened, frizzled class receptor)
- SUFU (SUFU negative regulator of hedgehog signaling)

Gene list: PMC3773992 F2
Study: PMC3773992
